# autosomal recessive nonsyndromic deafness 59

Organism: Xenopus tropicalis
Source: Alliance of Genome Resources disease annotations
Evidence codes: IEA electronic annotation

An autosomal recessive nonsyndromic deafness that is characterized by prelingual onset with severe to profound, stable hearing loss and has material basis in mutation in the DFNB59 gene on chromosome 2q31.

Associated genes (1):
- pjvk (pejvakin): implicated via orthology, IEA based on PJVK (Hsa), Pjvk (Mmu)

Identifier: DOID:0110511
Synonyms: autosomal recessive deafness 59; AUTOSOMAL RECESSIVE NONSYNDROMIC HEARING LOSS 59; DFNB59; PJVK-RELATED DISORDER
Parent terms: is a autosomal recessive nonsyndromic deafness
